Organism: Homo sapiens
Source: Gene Ontology annotations
Aspect: biological process
Evidence codes: IBA biological aspect of ancestor; IDA direct assay; IEA electronic annotation; IMP mutant phenotype; ISS sequence or structural similarity

Genes annotated directly (7):
- SLC26A8 (solute carrier family 26 member 8): involved in, IDA PMID:11834742
- SLC26A5 (solute carrier family 26 member 5): involved in, IBA; IEA
- SLC26A6 (solute carrier family 26 member 6): involved in, IMP PMID:20501439; IDA PMID:40356774; ISS
- SLC26A11 (solute carrier family 26 member 11): involved in, ISS
- SLC26A7 (solute carrier family 26 member 7): involved in, IDA PMID:11834742; IBA; IEA
- SLC26A2 (solute carrier family 26 member 2): involved in, IDA PMID:40356774
- SLC26A1 (solute carrier family 26 member 1): involved in, ISS

Genes annotated directly: involved in, IEA (4):
SLC26A10P SLC26A3 SLC26A4 SLC26A9

GO term: oxalate transport
The directed movement of oxalate into, out of or within a cell, or between cells, by means of some agent such as a transporter or pore. Oxalate, or ethanedioic acid, occurs in many plants and is highly toxic to animals.
Identifier: GO:0019532
Synonyms: ethanedioate transport; ethanedioic acid transport; oxalic acid transport
Parent terms: is a dicarboxylic acid transport
Child terms with annotated genes: oxalic acid secretion (1)
